# Aplasia/Hypoplasia of fingers

Organism: Homo sapiens
Source: DisGeNET, all sources
Class: Anatomical Abnormality

Score 0.1 to 0.3 (22):
BRCA1, BRCA2, ERCC4, FANCA, FANCC, FANCD2, FANCE, FANCB, FANCF, FANCG, RAD51, RAD51C, XRCC2, MAD2L2, UBE2T, FANCL, RFWD3, FANCI, FANCM, PALB2, BRIP1, SLX4

UMLS: C4025071
